GO term: regulation of autophagosome maturation
Species: Dictyostelium discoideum
Database: Gene Ontology annotations
Description: Any process that modulates the frequency, rate or extent of autophagosome maturation.
Identifier: GO:1901096
Synonyms: regulation of autophagic vacuole fusion; regulation of autophagosome fusion
Parent terms: is a regulation of macroautophagy; is a regulation of organelle organization; is a regulation of protein-containing complex disassembly
Regulates: regulates autophagosome maturation
Aspect: biological process
Evidence codes: IBA biological aspect of ancestor

Genes annotated directly (1):
- DDB_G0289943 (armadillo-like helical domain-containing protein): involved in, IBA
